Organism: Homo sapiens
Source: HGNC gene groups

Members (3):
- SCRN1
- SCRN2
- SCRN3

Gene group: Secernin family (SCRN)
The secernins are a family of peptidase domain containing proteins. SCRN1 regulates exocytosis in mast cells and SCRN3 is involved in thermal nociception. References: PMID:36924917, PMID:12221138.
Identifier: HGNC group 3769
